response to stilbenoid
Canis lupus familiaris, Gene Ontology annotations

Any process that results in a change in state or activity of a cell or an organism (in terms of movement, secretion, enzyme production, gene expression, etc.) as a result of exposure to a stilbenoid. Stilbenoids are secondary products of heartwood formation in trees that can act as phytoalexins. Stilbenoids are hydroxylated derivatives of stilbene. They belong to the family of phenylpropanoids and share most of their biosynthesis pathway with chalcones.

Identifier: GO:0035634
Parent terms: is a response to chemical
Aspect: biological process
Evidence codes: IEA electronic annotation

Genes annotated directly: involved in, IEA (4):
- APOA4 (apolipoprotein A4)
- CD36 (CD36 molecule)
- CIDEA (cell death inducing DFFA like effector a)
- IDI1 (isopentenyl-diphosphate delta isomerase 1)
